# carboxylic ester hydrolase activity

Organism: Escherichia coli K-12
Source: Gene Ontology annotations
Aspect: molecular function
Evidence codes: IBA biological aspect of ancestor; IDA direct assay; IEA electronic annotation

Catalysis of the hydrolysis of a carboxylic ester bond.

Genes annotated directly (4):
- bioH (pimeloyl-acyl carrier protein methyl ester esterase): enables, IDA PMID:12732651; IEA
- nanS (N-acetyl-9-O-acetylneuraminate esterase): enables, IBA
- ybhC (outer membrane lipoprotein YbhC): enables, IBA
- ypfH (esterase YpfH): enables, IBA

Genes annotated directly: enables, IEA (4):
aes, frsA, ulaG, yjfP

Further genes annotated to more specific terms (21):
- alaS (alanine--tRNA ligase/DNA-binding transcriptional repressor)
- arfB (peptidyl-tRNA hydrolase, ribosome rescue factor)
- cheB (protein-glutamate methylesterase/protein glutamine deamidase)
- dtd (D-aminoacyl-tRNA deacylase)
- ileS (isoleucine--tRNA ligase)
- leuS (leucine--tRNA ligase)
- pgl (6-phosphogluconolactonase)
- pldA (outer membrane phospholipase A)
- pldB (lysophospholipase L2)
- proS (proline--tRNA ligase)
- pth (peptidyl-tRNA hydrolase)
- rssA (putative patatin-like phospholipase RssA)
- tesA (multifunctional acyl-CoA thioesterase I and protease I and lysophospholipase L1)
- thrS (threonine--tRNA ligase)
- valS (valine--tRNA ligase)
- ybaK (Cys-tRNA(Pro)/Cys-tRNA(Cys) deacylase YbaK)
- ybfF (esterase)
- yeaK (mischarged aminoacyl-tRNA deacylase)
- yheT (putative hydrolase YheT)
- ymdB (2'-O-acetyl-ADP-ribose deacetylase, regulator of RNase III activity)
- ysgA (putative dienelactone hydrolase)

Identifier: GO:0052689
Parent terms: is a hydrolase activity, acting on ester bonds
Child terms with annotated genes: aminoacyl-tRNA deacylase activity (9); peptidyl-tRNA hydrolase activity (2); arylesterase activity (1); A2-type glycerophospholipase activity (1); carboxymethylenebutenolidase activity (1); 6-phosphogluconolactonase activity (1); pectinesterase activity (1); short-chain carboxylesterase activity (4); L-ascorbate 6-phosphate lactonase activity (1); Ser(Gly)-tRNA(Ala) hydrolase activity (1); monoacylglycerol lipase activity (1); poly(3-hydroxybutyrate) depolymerase activity (1); protein methylesterase activity (1); O-acetyl-ADP-ribose deacetylase activity (1); pimelyl-[acyl-carrier protein] methyl ester esterase activity (1); carboxylesterase activity (5); A1-type glycerophospholipase activity (4)
